RP11-544A12.8
Homo sapiens, miEAA, NPInter mature

microRNAs (3):
hsa-miR-532-3p, hsa-miR-106a-3p, hsa-miR-5195-3p
